Compound: Dexbrompheniramine
Species: Homo sapiens
Database: DSigDB
Evidence: PubChem bioassay activity

Targets (1):
- EHMT2 (euchromatic histone lysine methyltransferase 2): Potency 15.8489 uM
